Structure: AVFR
Species: Caenorhabditis elegans
Database: WormBase anatomy annotations
Description: Interneuron, processes in ventral cord and ring, few synapses, right side
Identifier: WBbt:0005658
Parent terms: is a AVF; is a retrovesicular ganglion neuron
Child terms with annotated genes: AVFR nucleus (1)

Genes expressed here (19):
- acc-4 (Acetylcholine-gated ion channel acc-4;Ligand-Gated ion Channel): WBPaper00049020
- acr-5 (Acetylcholine receptor subunit alpha-type acr-5): WBPaper00060815
- bicd-1 (Protein bicaudal D homolog): WBPaper00037977
- dkf-2 (Serine/threonine-protein kinase dkf-2): WBPaper00035080
- dop-6 (G-protein coupled receptors family 1 profile domain-containing protein): WBPaper00050525; WBPaper00060815
- eol-1 (Decapping nuclease): WBPaper00045830
- exc-7 (RRM domain-containing protein): WBPaper00058767
- gab-1 (Gamma-aminobutyric acid receptor subunit beta): WBPaper00050266
- inx-8 (Innexin-8): WBPaper00034741
- lgc-37 (Ligand-Gated ion Channel): WBPaper00050266
- lgc-53 (Neur_chan_memb domain-containing protein): WBPaper00050525
- lin-41 (Protein lin-41): WBPaper00061922
- nlp-3 (Neuropeptide-Like Protein): WBPaper00056096
- nmr-1 (LITAF domain-containing protein): WBPaper00060815
- npr-10 (G-protein coupled receptors family 1 profile domain-containing protein): WBPaper00061871
- pag-3 (Zinc finger protein GFI1 homolog pag-3): WBPaper00002800; WBPaper00005229 | uncertain, WBPaper00005229
- pdfr-1 (Calcitonin receptor-like protein 1): WBPaper00060815
- snf-11 (Transporter): WBPaper00050266
- unc-4 (Homeobox protein unc-4): WBPaper00002281; WBPaper00004594; WBPaper00044613; 1 more

Genes expressed here: WBPaper00060123 (17):
- ceh-30 (Homeobox protein ceh-30)
- ceh-74 (Homeobox domain-containing protein)
- ceh-100 (Homeobox domain-containing protein)
- lin-11 (Protein lin-11)
- ceh-21 (Homeobox protein ceh-21)
- ceh-41 (Homeobox domain-containing protein)
- ceh-82 (Homeobox domain-containing protein)
- zag-1 (Zinc finger E-box-binding homeobox protein zag-1)
- irx-1 (Putative iroquois-class homeodomain protein irx-1)
- ceh-6 (Homeobox protein ceh-6)
- ceh-89 (Homeodomain-only protein)
- ceh-58 (Homeobox domain-containing protein)
- ceh-48 (One cut domain family member)
- ceh-39 (Homeobox protein ceh-39)
- ceh-88 (Homeobox domain-containing protein)
- ceh-44 (Homeobox protein cut-like ceh-44)
- ceh-38 (Homeobox protein ceh-38;One cut domain family member)
